Gene set: K562 CRISPR
Species: Homo sapiens
Database: Enrichr library Enrichr Users Contributed Lists 2020
Set type: gene lists contributed by users
Resource: https://maayanlab.cloud/Enrichr

Genes (50):
ADGRF3 ADGRG6 ANKRD33 APBA3 ASCL1 BFSP2 CACNG6 CDKL4 CELA3A CELA3B COL5A2 CSNK2A2 EPHB2 FAM131A FNDC5 GPX3 GRM1 GRM6 GSTA1 GSTA2 GSTA3 GSTA5 HIBADH HTR4 IGFBP7
IKBKE ING2 KLRD1 KRT39 LAD1 LAPTM5 OR4N5 P2RX1 PIGN PRLR PTPN9 SCAMP5 SEL1L2 SENP3 SFRP4 SHPK SLC25A33 SLC30A10 SLCO3A1 SPG7 STK26 TLR1 TNFRSF9 TOR2A VAMP8
